Organism: Bos taurus
Source: Gene Ontology annotations
Aspect: biological process
Evidence codes: IEA electronic annotation

Genes annotated directly (1):
- SLC4A11 (solute carrier family 4 member 11): involved in, IEA

GO term: borate transmembrane transport
The process in which borate is transported across a membrane. Borate is the anion (BO3)3-; boron is a group 13 element, with properties which are borderline between metals and non-metals.
Identifier: GO:0035445
Synonyms: borate membrane transport
Parent terms: is a borate transport; is a transmembrane transport
